Organism: Escherichia coli K-12
Source: Gene Ontology annotations
Aspect: molecular function
Evidence codes: IBA biological aspect of ancestor; IDA direct assay; IEA electronic annotation; ISS sequence or structural similarity

Genes annotated directly (1):
- luxS: enables, IDA PMID:11489131; IEA; IBA; ISS PMID:9990077

GO term: S-ribosylhomocysteine lyase activity
Catalysis of the reaction: S-(5-deoxy-D-ribos-5-yl)-L-homocysteine = (S)-4,5-dihydroxypentane-2,3-dione + L-homocysteine.
Identifier: GO:0043768
Synonyms: ribosylhomocysteinase activity; S-ribosylhomocysteinase activity
Parent terms: is a carbon-sulfur lyase activity
